Gene list: NCI-H520
Species: Homo sapiens
Database: Enrichr library DepMap WG CRISPR Screens Sanger CellLines 2019
Set type: genes whose CRISPR knockout reduces the fitness of a cancer cell line
Resource: https://depmap.org/

Genes (740):
GLRX5, DIS3, KDM8, ZRANB2, ZNF212, LHFPL1, CTAG1B, PRR7, NFRKB, DCP2, H2BC21, NUMA1, VRK1, FTSJ3, PZP, INTS13, C16orf90, HIGD1A, NACA, MRPL24, RAD51D, GPR61, AGAP6, EIF4B, DHX33,
TTC4, POLRMT, KIF14, CCDC144A, EIF4H, ATP5MC2, MTMR4, NDUFB8, MRPL39, ACTR8, REST, FABP5, NMNAT3, KANSL1, ITGAV, DHX35, COX8A, HRK, POU5F1, SMYD5, FAM86C1P, POLR1G, NDUFB7, EXOSC1, DNM1L,
ATP5MF, MRPS12, OSBP, BAK1, PIK3CA, CEP55, GOLGA8M, CTNNB1, ST3GAL1, KRTAP4-6, ZNF574, SNRPA, RTEL1, HSPA13, CFAP20, FKBP8, HGS, ANAPC15, INTS10, MOCS3, MYL12A, HMGB1, DDX28, CXXC1, RNF168,
COX11, RCC2, NFE2L2, NKAIN2, MED19, AIFM1, COX6A1, ATP23, UFC1, POLR1E, SLC19A2, DROSHA, MRE11, CRLS1, EIF1AY, UBE2H, SIGLEC8, LSM12, TSEN2, CDK12, PSMG2, RFPL2, FECH, TMEM50B, KRT8,
PRDX3, GTF3C5, GFER, CCDC12, SRM, PTCD3, XRCC3, FBXO11, IBA57, VDAC2, MTRR, AIRIM, YARS2, TAF5, PIN4, MARS2, PRRC2C, REM1, SLC39A10, SUMO4, PHC1, MIOS, RAB18, LYPLA1, MAFG,
LSM14A, RPL26L1, XRCC2, MRPS26, AK2, AMD1, PROX1, UQCRH, H2AC7, CHD4, NOL11, YY1, GLTP, VMA22, MST1, ZNF236, CUL1, THG1L, ATL2, ZCRB1, TBCE, DPCD, PQBP1, RRP36, IMMT,
USP36, RALGAPA1, ACTR3, NHERF4, HUWE1, FAM25A, ACIN1, XAGE3, TUBG2, LIMD2, MED1, NUDCD3, GNB1L, RFPL1, MRPS23, NAA38, DRD5, MS4A7, SFSWAP, CDK2, ISY1-RAB43, PPAT, C4orf46, UQCRC2, ZNF593,
MYBL2, LMO7DN, PGAM1, METAP2, CDRT15, DOT1L, SYNCRIP, MOB4, CASZ1, NDUFAF2, RBM48, DHPS, FAM91A1, TMEM14B, CELSR2, DEFB103B, GGNBP2, INO80B, ATP5F1C, SPAG5, NXT1, SDHD, PDCL, RICTOR, PRCC,
PDCD6IP, STEEP1, ATP6V0D2, PIK3CB, MRPL43, GPHRA, GCOM1, LAGE3, TRAIP, GFM1, NOC4L, HEMK2, MRPL10, MRPL17, H2AC25, ARMC10, STXBP2, SVBP, SHQ1, FAR2, OXA1L, KLF4, IDI1, DPAGT1, KTI12,
MED8, GRAP, HMGB3, MRPS2, ANK3, SNAP23, KRTAP10-9, LCE2B, MPHOSPH8, UBA6, WARS2, NELFE, PPP1R15B, MTIF3, RLIM, HPCAL1, EPCAM, ASCC3, CCNC, NFYA, PELO, PDSS1, HEXIM1, USP1, ACTB,
CYC1, BNIP2, NDUFAF4, COX6B1, TFAP4, ITM2B, TMEM242, CTU1, WDR24, BCS1L, ZFC3H1, MAF, ISCA2, GLRX, BORA, CHMP2B, PLAC9, MRPS35, ZNF486, MRPL57, AK4, DNAJA1, PLG, MRGBP, RFC1,
HNRNPA1L2, IGLON5, ZZZ3, TACC3, GOT2, RNASEK, GTF2H2, ARHGAP11A, CCDC158, HAP1, CHMP5, ZNF559, PTPMT1, HNRNPA1, RPS4Y1, TCP11X2, POLR3D, FAAP24, PPAN-P2RY11, ALG13, BAP1, KRTAP19-6, SEC31A, RNF4, PTMS,
SERBP1, BTF3, NDUFA3, MED12, CDK6, H2AC18, GNG5, INTS12, GABARAP, MAG, ZNF622, TADA2B, SRPRB, COX6C, MTO1, SKA3, PDCD5, ZNF385A, EHMT2, GNAO1, TSC22D2, INTS5, TOMM20, SPTLC1, ATF7,
MON2, LAMB4, PARL, SUGT1, SSBP1, ABHD17A, RSPH10B2, SART1, TBCC, PROS1, TTC29, KATNB1, FGFR1, DNLZ, CCDC86, SLC25A41, CENPT, SARS2, RBM12, METAP1, AK3, DDX11, BAMBI, DOHH, EXTL3,
DSCC1, CXCL2, HSBP1, OLA1, NCKAP1, TRA2B, UTP3, CPAMD8, CFC1, PIP5K1A, FANCI, PA2G4, MTPAP, UQCRB, ZNF285, RMI2, UBE2S, ADHFE1, NDUFA11, TUFM, FBLIM1, ATP5PO, RNF103-CHMP3, CLASRP, CENATAC,
SNRPC, NCKAP5L, MCMBP, RWDD4, SGF29, MRPS30, VHL, RRAGA, COX19, ARPC2, KLRC2, LGALS9, EP400, SRP72, EEF1G, SCO2, DDX51, SLC25A5, SPRR2G, PNISR, SCG5, CIT, UQCRC1, SNRNP48, C1orf122,
NAA30, WBP1, PLEKHJ1, AP3S1, SCAP, SPRR1B, TBP, SEC23B, KCNJ3, TRMT10C, SRF, TEFM, METTL3, ZC3H13, RPS19BP1, PPIE, MRPL41, FOXM1, NTAN1, GABPB1, DELEC1, CCDC107, BMF, FBXW7, ARHGAP24,
AVPR1A, VOPP1, PCDHGC3, FNBP4, PRG4, TMEM230, UQCRQ, VPS35, UBQLN4, POLR1D, XRN1, NME2, ZMAT5, ADH5, GLE1, AARS2, FIS1, DLST, USP7, PTMA, KCNC1, INTS14, MCTS1, BTF3L4, SEC16A,
MBTPS1, MRPL37, NDUFA6, RGPD2, ARL8B, EIF3H, MRPL50, NBAS, HNRNPA3, NDUFB6, SMIM3, MRPS17, USP8, KAT7, KRTAP4-8, CKAP4, PTP4A1, H2AZ1, FCGR1A, CNOT1, NDUFAB1, TIMMDC1, SFTA2, PAXBP1, PRB1,
TLK2, BTAF1, SUCLA2, TPI1, COX5A, KLHL42, TTF1, GMNN, PRPF39, BTBD7, MCAT, ZNF705D, BLTP1, ARMCX6, COG3, MICOS10, POLR2M, NDUFB4, STIL, CWF19L2, CMC1, ATP5PD, UFL1, MRPS24, DNAJC9,
SLC2A1, ACER1, CEP192, ZNF468, DHX30, UBAP2L, PRP4K, TFAM, GPATCH1, HSPE1-MOB4, NDUFS5, SNAPIN, DPPA3, BNIP3, IST1, LRRK2, MRPS22, FXN, WNT1, CFL1, TRNAU1AP, ANLN, MRPS33, HMGN4, YPEL5,
NDUFS7, TRAPPC13, CWC25, BBLN, TAF2, SOX2, FAM168A, QRSL1, HEPN1, ANTXRL, SMG7, DNMT1, DMAC1, PPRC1, SMURF2, HSPD1, EIF4G1, H3-3B, GLMN, GPHRB, BUD13, SLIRP, FIBCD1, FES, VPS36,
MRPS6, BTBD3, PFDN5, SMS, AJM1, PNKP, MAPKAP1, PRKRA, MRPS27, FGF1, RALBP1, SRSF6, CIRSR, ARF6, NDUFB1, PAIP1, NDUFA8, POU5F1B, TFB2M, CHMP1A, UROD, PSMD8, NFE2L3, MTIF2, VARS2,
TRIM64B, CSTF1, TIMCC, AKIRIN1, CRIPTO, COA3, DCAF8L1, MLST8, KAT5, SSBP3, TELO2, ZNHIT6, ATP5MC1, BARD1, KRTAP12-4, BDP1, GATB, MRPS25, ZNF141, ADAR, MTRF1L, CD86, ELP6, DNAAF10, AP1S2,
PTBP1, TDG, PTTG2, COXFA4, FREY1, NOP53, CCAR1, PPHLN1, MRPL38, RAD9A, UQCR11, SEC61B, SRP14, CD8B, CCDC174, NDUFS1, ATP5F1B, SLC25A38, CCDC6, WAPL, CD3D, ARPC3, HSD3B1, NDUFB10, WDR26,
WNK1, SOD2, VCPIP1, MRPS28, SHLD1, PRDM10, RANBP2, ANKHD1, LRPPRC, HSPB7, COX4I1, C9orf78, NDUFB2, DDX3X, NDUFS8, GEMIN2, WDR59, SCARF1, CKS2, VTI1B, CA5A, KPNA4, PRAC1, HSP90AA1, ATP11C,
CCER1, H3C15, ELK1, METTL17, YIPF3, CHCHD3, CUL4B, NDUFA9, ELP2, SCAF4, GTF2H4, NAA25, FDXR, WAC, ATP5PB, FAM50A, PRRC2A, H2AC12, AKR1D1, SYT15, POM121, BTG1, ENDOG, EXOC5, GTF3C3,
INHBE, CDCA5, CACYBP, LENG8, PIGC, SSX5, KCNJ12, TRPM7, TCERG1, SINHCAF, SLC35D2, CHTF8, TMEM69, INTS15, CCL13, AHCY, MRPS18B, FSBP, ISCA1, ZSCAN18, MRPS5, TPRKB, TAF5L, MRPL35, ATP5PF,
PGK1, VPS72, AP1G1, FRG2C, ZC3H3, MRPS18A, YPEL1, MRPS34, KRTAP23-1, TIMM22, IREB2, RBSN, VEZF1, NUP58, CSGALNACT1, RANBP1, CCDC25, TIMM23, CCNL1, NDUFA13, EEF1AKMT3, GAR1, ATP5MGL, CYCS, MED26,
FBXO42, KIF20A, PPP1R14B, COX7C, TCF7L2, LAMTOR2, LARP1, BRD7, ACACA, PDCL3, VPS13D, ATAD1, METTL15, LCE5A, MRPL9
